Organism: Caenorhabditis elegans
Source: WormEnrichr library GO Biological Process GeneRIF
Set type: genes linked to the term through PubMed papers that mention both

Genes (11):
- clk-1 (NADPH-dependent 3-demethoxyubiquinone 3-hydroxylase, mitochondrial)
- coq-3 (Ubiquinone biosynthesis O-methyltransferase, mitochondrial)
- coq-8 (Atypical kinase coq-8, mitochondrial)
- daf-16 (Forkhead box protein O)
- isp-1 (Cytochrome b-c1 complex subunit Rieske, mitochondrial)
- let-721 (Electron transfer flavoprotein-ubiquinone oxidoreductase, mitochondrial)
- ND1 (NADH dehydrogenase subunit 1)
- nuaf-1 (putative complex I intermediate-associated protein 30, mitochondrial)
- nuaf-3 (NADH dehydrogenase)
- nuo-1 (NADH dehydrogenase)
- sdhb-1 (Succinate dehydrogenase)

Gene set: ubiquinone biosynthetic process (GO:0006744)
